Phenotype: absent spleen B cell follicles
Species: Mus musculus
Database: Mouse Genome Informatics, Mammalian Phenotype annotations of single-gene genotypes
Description: absence of all the B cell follicles in the spleen
Identifier: MP:0014349
Synonyms: absent spleen B lymphocyte follicles; absent splenic B cell follicles
Parent terms: is a decreased spleen B cell follicle number

Genes whose perturbation gives this phenotype (1):
- Sharpin (SHANK-associated RH domain interacting protein): Sharpin<cpdm>/Sharpin<cpdm> PMID:10201907; Sharpin<cpdm>/Sharpin<cpdm> PMID:17538631
